Set: crystal cell differentiation (GO:0042688)
Species: Drosophila melanogaster
Database: FlyEnrichr library GO Biological Process GeneRIF
Set type: genes linked to the term through PubMed papers that mention both

Genes (16):
Rcd-1, Arf1, Cdk8, asrij, N, hop, bam, heix, chn, srp, twin, Rabex-5, yki, Mlf, sd, lz
